Organism: Drosophila melanogaster
Source: ChIP-Atlas target genes
Method: ChIP-seq peaks within 1 kb of the transcription start site, averaged over public experiments; at most 1,000 genes are listed

Genes ranked by mean peak score (1000):
ORY, His4:CG33909, His4:CG33905, His4:CG33903, His4:CG33901, His4:CG33889, His4:CG33887, His4:CG33885, His4:CG33883, His4:CG31611, His3:CG33866, His3:CG33863, His3:CG33860, His3:CG33857, His3:CG33854, His3:CG33851, His3:CG33848, His3:CG33845, His3:CG33842, His3:CG33839, His3:CG33836, His3:CG33833, His3:CG33830, His3:CG33827, His3:CG33824,
His3:CG33821, His3:CG33818, His3:CG33815, His3:CG33812, His3:CG33809, His3:CG33806, His3:CG33803, His3:CG31613, Ube3a, CG7600, ave, Rpn6, His2B:CG33904, His2B:CG33898, His2B:CG33896, His2B:CG33894, His2B:CG33892, His2B:CG33890, His2A:CG33865, His2A:CG33862, His2A:CG33850, His2A:CG33847, His2A:CG33844, His2A:CG33841, His2A:CG33838,
His2A:CG33835, His2A:CG33832, His2A:CG33808, Hacl, His2B:CG33868, mtSSB, His2B:CG33876, His2B:CG33874, His2B:CG33872, PGAP3, Hsepi, CG5916, Mic26-27, Ubi-p63E, Hsp70Ba, Prosalpha7, CG1671, RhoGAP93B, shtd, CG6299, CG6294, milt, kibra, Nrg, a10,
Fit2, His2B:CG33910, His2B:CG33908, His2B:CG33906, His2B:CG33902, His2B:CG33900, His2B:CG33888, His2B:CG33886, His2B:CG33884, His2B:CG33882, His2B:CG33880, His2B:CG33878, His2B:CG33870, CG13766, CG4281, CG14054, mth, Ptpmeg, Gp150, Creld, CG1965, CG1105, osa, Pxt, Capr,
eIF2Balpha, Vps13B, rngo, Cdc50, CG11857, RpL32, CG7943, His2A:CG33859, His2A:CG33856, His2A:CG33853, Coq7, XNP, CG5116, CG42488, Dpit47, Adf1, Flo2, CG32590, Grx5, Ubc7, SMC3, Sec24CD, MED7, Cap-H2, hts,
CalpA, Epg5, mnb, CG6788, pug, CG46459, CG14683, PRL-1, CG46309, CG32939, CG18542, fwe, CkIIalpha-i1, SCCRO4, Pex23, mi, RabX1, CG6325, wmd, levy, CG4502, fra, TfIIFalpha, CG1024, CG9636,
CG33722, CG18749, gammaCOP, janB, janA, Sry-beta, Sry-alpha, CG5174, mRpL39, Prosbeta2, CG14441, CG14440, pds5, mRpL42, PIG-N, Mppe, CaBP1, PIG-C, Dpm2, CG12016, CG9215, CG8097, STUB1, pon, Alms1a,
CG12163, Pif1B, Pif1A, CCT7, p24-2, Unc-115b, Cep135, CG15073, Unc50, CG8043, CG11755, Paip2, rb, CHOp24, Vps15, Snx27, CG8420, gb, CG5815, eca, Ggt-1, Rrp46, Irp-1B, His1:CG33813, His1:CG31617,
CG12096, Bap60, IKKepsilon, CG31678, Vps29, Tfb4, SMC1, Hsp68, elB, CG13096, Vago, CG2076, Spt3, DCAF12, CG8613, M6, Glg1, Or88a, CG12402, dome, Ubqn, CheA56a, CG30122, Atg14, wake,
loco, TAF1C-like, MESK2, CG2924, CG46398, Taf7, EMC1, vimar, CG30156, CG17002, Rab10, CG17068, mrn, hdm, Ykt6, Cdc23, CG31683, CG18858, CG12301, Smurf, CG30105, Usp5, PolA1, BtbVII, tio,
klar, BORCS6, eIF3f1, Cap-D2, CG17129, Bub3, snf, Cdk7, Atf-2, dpr16, stl, sob, fy, emb, CycB, Oatp30B, OstDelta, Lk, CG34039, CG14488, CG14657, CG11964, HDAC6, CG9114, chk,
CG45092, wfs1, Nup133, snama, CG42271, GC1, CG12213, CG1142, asp, RfC3, Hsp60A, CG9641, CG3165, CG31687, mute, fmt, PIG-V, CG7376, CG4853, Nrd1, CG1847, ND-ASHI, Fum1, pad, SF2,
pont, Sirt6, eIF3c, bigmax, Hmu, CCHa1-R, tej, CG13917, Rs1, CG30373, EndoGI, mgr, RpS2, Ndfip, Krn, Irbp, Ccdc85, CG7484, Hsp70Bb, Hsp70Ab, Hsp70Aa, Hil, CG9945, Pp2A-29B, CSN8,
CG18596, nmo, Pop4, Dpm3, SmB, KdelR, stx, ras, CG12118, smid, prg, SMSr, bsd, Agpat2, nclb, CG8617, CG30016, CG30015, Galt, GAA1, jagn, Usp1, row, Tnpo-SR, Snapin,
ND-B14.5A, His1:CG33864, His1:CG33852, His1:CG33849, His1:CG33846, His1:CG33843, His1:CG33840, His1:CG33837, His1:CG33807, His1:CG33804, His1:CG33801, HemK2, Naa30A, FAM21, CG11409, CG11180, su(sable), Or9a, Neb-cGP, Dredd, rux, Spps, MCTS1, CPT2, CG13609,
Rrp40, Eno, Vps45, CG9393, Hasp, CG10132, Polr1D, brat, Spec2, RpL13A, Pvr, Pcf11, Cyp6a22, Dph4, udd, hop, Tim8, Sirt7, Hmr, Cul4, CG2124, lmgB, lmgA, CG17834, CG8547,
CG15362, CG15356, CG15118, CG15111, kug, Tfb1, Arc2, Torsin, Cbp80, CG16952, tHMG1, muskelin, CG33792, CCT1, nsl1, c(3)G, CG13692, CG11885, Acyp2, Pex10, CG12099, apt, ref(2)P, Ubc6, Nmd3,
CG17776, Mtch, Mkp, CG34140, mRpL4, CG4440, Tmem63, Mcm5, uno, Art1, Rab19, CG10347, ATP7, lost, IntS8, CG9853, Syx5, CG5861, Ino80, Aptx, CG15525, CG11504, RhoGAP68F, ND-SGDH, CG9135,
Dus4, Sirt4, EMC3, Dpy-30L1, CG4119, spin, pan, Dbp45A, CG13742, Pep, CG7650, Zdhhc8, Nph, Nlp, Kyat, BCL7-like, sud1, PIG-S, CG11168, Pym, Rga, Atu, Crtc, elm, MED27,
CG31493, CG4612, Brca2, aurA, CG3281, NiPp1, CG6805, CG12818, Bruce, mre11, Prx6b, CG9003, CG34228, CG31633, CG11825, Ptp61F, Dys, 312, Yip1d1, Lap1, Agps, CG5510, Plap, CG31922, hfw,
eIF1A, Vps39, Mur2B, Chc, CG3740, sau, CG15387, qkr58E-2, qkr58E-1, Tpr2, Tango6, Nak, PIG-U, CG13097, CG10616, Usp47, DnaJ-1, Tsp97E, Spx, Rbcn-3A, Mms19, Kat60, RpS10b, aux, CG31516,
GCS2beta, CG5131, sav, Ublcp1, Smg5, Ance, lds, CG10445, Usp7, Hsp83, CG14965, Scm, Polr2J, Gmap, Dh44, CG15141, RtcB, RpL26, CG5151, CG3902, RyR, CG8950, Mov10, blp, CG5478,
CG4610, Bdbt, Sumo, CG8149, Kpc1, CG42542, Pcif1, l(3)73Ah, shi, nanos, CG11779, sra, Wdr33, CG2182, Bin1, raskol, Atpalpha, tkv, Bulli, CG10147, Npl4, CG31122, CG10864, mRpL51, Uba4,
Atx2, CG17343, a6, Srp14, EloB, CG9515, Cubn2, CG14130, dUTPase, Art8, TER94, Xrcc2, Pgant7, stv, brun, Pop2, IntS4, CG6928, CG2614, Fnta, sw, CG31698, CG30349, CG15404, CCT8,
dgrn, Sec20, Regnase-1, Jupiter, trio, CG9205, scny, Ppat-Dpck, Hira, CG31360, CG31251, Alg9, btn, Efa6, foi, GstO1, Stt3B, CG11839, Ttc19, CG5273, Acn, jvl, eff, Sema1a, Sf3a1,
Irc, Fign, CG8837, sov, Roc2, Buffy, vib, eIF4E6, CG1951, CG30389, ssx, her, Trpgamma, Spag1, Glos, CG2938, inc, cyst, RpL18A, MESR4, CG14795, l(3)psg2, cactin, bun, Sf3b1,
Pp4-19C, Nle, Sln, S2P, Pax, CG43190, CG13085, Alp12, epsilonCOP, KFase, sfl, Vps8, Rab30, Caper, CG9175, AIMP3, CG14326, CG14324, mbt, mRpL41, Rab35, Cyp28d1, CG8079, Sym, Nup358,
Madm, Ent1, Klp67A, CG4452, PpD3, CG12948, rump, garz, Vps36, Liprin-beta, CG8841, SERCA, Coa8, CG14818, CG5004, corolla, Sec23, RpL6, ND-24, MTA1-like, svp, mRpL17, Tudor-SN, chn, MME1,
Cul5, CG31908, Bicra, eIF3a, MFS15, CG1074, CG5555, myd, CG3744, CG31381, CG11089, Hsp110, CG10565, Idh, CrebB, mip120, Cdep, bves, Stt3A, CG11629, cert, CG6761, CG16711, kz, fs(1)K10,
mRpL30, HLH4C, ena, RpL13, Dref, RpL36A, Nf-YB, Megf8, Dhc64C, CG10462, Su(var)2-HP2, Sec61beta, RNaseX25, homer, Liprin-alpha, Scsalpha1, CG1907, nonC, Tmem18, DUBAI, CNBP, CG9849, U4-U6-60K, CG7564, jigr1,
Syt14, Nup153, Mgat1, CG9795, CG9784, CG43308, Sec6, CG6845, CG14442, Atg7, ATP8A, beg, PolD2, CkIalpha, sordd1, CG13933, Spn, Cisd2, CG7457, Brd8, mRpS17, Tsp39D, Slbp, Rpn2, Nop60B,
ATbp, RpS28a, Mgat2, Axn, hppy, yellow-f2, CG7488, bru2, bai, Ythdf, Ufm1, Dim1, DIP-iota, CG34345, CG4707, CG42361, CG42360, shep, alph, RIOK2, GlnRS, CG31041, caup, RpS30, Vps35,
lolal, bocks, CG8312, CG10914, Wdr92, Prestin, Cog4, CG6144, cpo, alpha4GT1, Prp40, hyd, Ubr1, Sik3, Oscillin, Gmd, CycT, CG3792, psidin, dlg1, PIG-L, CG13506, CG10418, sut1, slv,
Sod2, PAN3, CG8405, CG17294, CG13390, Arp53D, mxc, Larp7, fng, wac, DIP2, noc, Usp15-31, Trax, Su(var)205, Ssb-c31a, Sar1, HP4, Cog2, CG8209, SdhBL, Flacc, Rab39, Pdp, Ehbp1,
Zip99C, CG7326, Dora, CG34133, lqf, dock, Sox14, Cyp6u1, CG3862, Ufsp1, fz, Pfdn5, Gpdh3, CG43342, CG34149, CG7810, CG7806, yuri, sip1, Top1, CG9776, CG14645, CG11149, mbl, THG,
Rnmt, Rad60, Pfrx, Nup75, MED9, IKKbeta, EloA, CG5013, CG42518, lectin-22C, Su(dx), unc-45, COX7AL2, CG11035, sr, hfp, Psa, Hsc70-3, Pmvk, Mob2, Hcs, HDAC3, CG45100, z, rhea,
boi, ap, ArfGAP1, ctrip, kto, tant, ed, Jon65Ai, RtGEF, La, Idh3b, CG7920, Zw10, Klp3A, CG9932, CG2906, CG14764, grsm, fax, Serinc, Spc25, Dci, CG5757, CG5098, zf30C,
sgl, pod1, RpL34a, Trmt61, C3G, shps, barc, Aef1, mRpL37, Sbf, Rbp1, mib1, Map205, Asator, CG3732, fab1, CG33981, pyd, Vap33, wkd, MICAL-like, CG3420, CG11267, fkh, Panx,
P5CDh2, Lam, Hel25E, Cep97, CG9485, CG34148, Pde8, Nipsnap, CG2224, CDase, mRF1, CG9426, Hinfp, CG13364, Fibp, Deaf1, CG15390, Atxn7, RpL36, RhoGAPp190, Mybbp1A, CG14692, Cdk2, CG1407, CG12129,
trn, mys, fs(1)h, cmet, cana, ms(3)K81, Socs16D, Rb97D, CG5500, Ccm3, CG6136, l(2)k01209, l(1)G0289, cnk, Smyd5, Oga, CG32679, fln, eIF2gamma, Su(var)3-9, Set, Nca, CG7646, rod, pygo

Factor: bin (biniou)
